# GO0032580 golgi cisterna membrane

Organism: Mus musculus
Source: miEAA, miRWalk GO mature

microRNAs (3):
mmu-miR-297a-5p, mmu-miR-340-5p, mmu-miR-362-5p
